dorsal spinal cord interneuron anterior axon guidance
Bos taurus, Gene Ontology annotations

The process in which the migration of an axon growth cone of a dorsal spinal cord interneuron is directed to a specific target site in the anterior direction along the anterior-posterior body axis in response to a combination of attractive and repulsive cues. The anterior-posterior axis is defined by a line that runs from the head or mouth of an organism to the tail or opposite end of the organism.

Identifier: GO:0097380
Parent terms: is a anterior/posterior axon guidance; is a dorsal spinal cord interneuron axon guidance
Aspect: biological process
Evidence codes: ISS sequence or structural similarity

Genes annotated directly (1):
- LHX9 (LIM homeobox 9): involved in, ISS
